# NONMMUG035680

Organism: Mus musculus
Source: miEAA, NPInter precursor

microRNAs (2):
- mmu-mir-223
- mmu-mir-302a
